Gene list: PMC10170458-41586 2023 6003 MOESM16 ESM.xlsx-down-Gene Name
Species: Homo sapiens
Database: Enrichr library Rummagene signatures
Study: PMC10170458
Set type: gene sets mined from supplementary tables of open-access papers
Resource: https://rummagene.com/

Labelled down (1816):
A1BG, A1CF, A2M, AADAC, AADAT, AAMDC, AARS1, AASS, ABAT, ABCA6, ABCA8, ABCB11, ABCC3, ABCC6, ABCD3, ABCE1, ABCF3, ABHD10, ABHD11, ABHD14B, ABHD3, ABI1, ABLIM3, ACAA1, ACAA2,
ACACB, ACAD11, ACAD8, ACAD9, ACADM, ACADS, ACADSB, ACADVL, ACAT1, ACAT2, ACBD5, ACIN1, ACO1, ACO2, ACOT13, ACOT4, ACOT9, ACOX1, ACOX2, ACP1, ACSF2, ACSF3, ACSL1, ACSL5, ACSM2A,
ACSM2B, ACSM3, ACSM5, ACSS2, ACSS3, ACTL6A, ACTN1, ACTN4, ACTR1A, ACTR1B, ACTR2, ACTR3, ACY1, ACY3, ACYP2, ADD1, ADH1A, ADH1B, ADH1C, ADH4, ADH5, ADHFE1, ADI1, ADK, ADSS1,
AFDN, AFG3L2, AFMID, AGFG2, AGK, AGL, AGMAT, AGPS, AGT, AGXT, AGXT2, AHCY, AHNAK, AHSA1, AHSG, AIFM1, AIMP1, AIMP2, AK1, AK2, AK3, AK4, AK4P3, AKAP12, AKR1A1,
AKR1B10, AKR1B15, AKR1C1, AKR1C2, AKR1C3, AKR1C4, AKR1D1, AKR7A2, AKR7A3, AKR7L, ALAD, ALB, ALDH16A1, ALDH1A1, ALDH1B1, ALDH1L1, ALDH2, ALDH3A2, ALDH4A1, ALDH5A1, ALDH6A1, ALDH7A1, ALDH8A1, ALDH9A1, ALDOB,
ALDOC, ALG13, AMACR, AMBP, AMDHD1, AMT, ANK3, ANKFY1, ANP32A, ANP32CP, ANPEP, ANXA1, ANXA4, ANXA5, ANXA6, ANXA7, ANXA9, AOX1, AP1B1, AP2A2, AP2B1, AP2S1, APBB1IP, APEH, APEX1,
API5, APMAP, APOA1, APOA2, APOB, APOC1, APOC3, APOD, APOE, APOH, APOOL, APRT, ARCN1, ARF4, ARF5, ARFGAP2, ARFIP1, ARFIP2, ARG1, ARHGAP1, ARHGAP17, ARHGAP35, ARHGDIB, ARHGEF10L, ARHGEF12,
ARL6IP1, ARL6IP5, ARMC10, ARPC1A, ARPC5, ASGR1, ASL, ASPA, ASPDH, ASPG, ASPH, ASS1, ATAD1, ATAD3A, ATAD3B, ATAD3C, ATG3, ATIC, ATL2, ATL3, ATOX1, ATP1A1, ATP2A2, ATP5F1A, ATP5F1B,
ATP5F1D, ATP5PB, ATP5PD, ATP5PF, ATP6V1A, ATP6V1B2, ATP6V1C1, ATPAF2, ATXN2, AZGP1, B2M, BAAT, BANF1, BASP1, BAX, BBOX1, BCAS2, BCCIP, BCKDHA, BCKDHB, BCKDK, BCL2L13, BCLAF1, BCO2, BDH1,
BGN, BHMT2, BID, BIN1, BLVRB, BOLA2, BOLA2B, BPHL, BPNT1, BZW1, C1QBP, C1R, C1S, C3, C4A, C4B, C4BPA, C4B_2, C5, C6, C8A, C9, CA1, CA14, CA2,
CAB39, CACYBP, CALD1, CALR, CALU, CAMK2D, CAND1, CANX, CAP1, CAPN1, CAPN2, CAPNS1, CAPZA1, CAPZA2, CAPZB, CARHSP1, CARS2, CASP7, CAST, CAT, CAVIN1, CAVIN2, CBR1, CBR4, CBS,
CBX3, CCDC22, CCDC47, CCDC50, CCT2, CCT3, CCT4, CCT5, CCT6A, CCT7, CCT8, CD14, CD163, CD209, CD44, CD81, CDA, CDC37, CDC42, CDC42EP4, CDC5L, CDH2, CDK9, CDKN1B, CENPV,
CES1, CES1P1, CES2, CFB, CFH, CFHR1, CFHR2, CFL1, CFL2, CGN, CGNL1, CHCHD6, CHDH, CHID1, CIAO1, CIRBP, CISD1, CLCC1, CLEC3B, CLIC1, CLIC4, CLINT1, CLMN, CLPB, CLPX,
CLTA, CLTB, CLTC, CLU, CLYBL, CMBL, CMC2, CMPK1, CNBP, CNDP2, CNN1, CNN3, CNOT12, CNP, CNPY2, COA6, COASY, COBL, COBLL1, COL14A1, COL18A1, COL6A1, COL6A3, COMMD3, COMMD9,
COMT, COPA, COPB1, COPB2, COPE, COPG1, COPS4, COPS5, COQ5, COQ6, COQ7, COQ8A, COQ9, CORO1B, CORO1C, COX17, COX4I1, COX5A, COX6A1, COX6B1, COXFA4, CP, CPNE3, CPOX, CPS1,
CPSF1, CPSF3, CPSF7, CPT1A, CPT2, CPVL, CRADD, CRAT, CREG1, CRIP2, CRK, CRKL, CROT, CRYL1, CRYM, CRYZ, CS, CSDE1, CSE1L, CSRP1, CTH, CTNNA1, CTNNB1, CTNND1, CTSB,
CTSC, CTSD, CTSL, CTSS, CTSV, CTSZ, CTTN, CUL1, CUL4B, CUTA, CXADR, CYB5A, CYB5B, CYB5R1, CYB5R3, CYC1, CYCS, CYP1A2, CYP20A1, CYP27A1, CYP2A13, CYP2A6, CYP2A7, CYP2B6, CYP2C18,
CYP2C19, CYP2C9, CYP2D6, CYP2D7, CYP2E1, CYP2J2, CYP4A11, CYP4A22, CYP4F11, CYP4F12, CYP4F2, CYP4F3, CYP51A1, CYP8B1, DAB2, DAG1, DAO, DAXX, DAZAP1, DBI, DBNL, DBT, DCAF11, DCPH1, DCTN1,
DCTN2, DCTN4, DCXR, DDAH1, DDAH2, DDB1, DDC, DDI2, DDOST, DDRGK1, DDT, DDTL, DDX1, DDX17, DDX39B, DDX3X, DDX42, DECR1, DECR2, DENR, DERA, DES, DHCR24, DHCR7, DHODH,
DHRS1, DHRS4, DHRS4L1, DHRS4L2, DHTKD1, DHX9, DIAPH1, DKC1, DLAT, DLD, DLG1, DMD, DMGDH, DNAJA1, DNAJA2, DNAJA3, DNAJB1, DNAJC1, DNAJC11, DNM1L, DNM2, DNPEP, DNPH1, DPP3, DPY30,
DPYD, DPYS, DPYSL2, DPYSL3, DRG1, DSG2, DSP, DSTN, DTX3L, DTYMK, DUSP23, DYNC1H1, EBP, ECH1, ECHDC1, ECHDC2, ECHS1, ECI2, EDF1, EEA1, EEF1A1, EEF1A1P5, EEF1B2, EEF1D, EEF1G,
EEF2, EFTUD2, EGFR, EHBP1, EHD2, EHD3, EHHADH, EIF1, EIF2A, EIF2B4, EIF2S1, EIF2S2, EIF3B, EIF3D, EIF3F, EIF3H, EIF3J, EIF3K, EIF3L, EIF4A2, EIF4A3, EIF4B, EIF4E, EIF4G1, EIF4H,
EIF5, EIF5A, EIF5AL1, EIF6, ELOB, ELOC, EMD, EMILIN1, EML4, ENO1, ENO2, ENO3, ENOPH1, ENPP1, ENTPD5, EPB41, EPB41L2, EPHX1, EPHX2, EPN1, EPRS1, EPS8L2, ERAP1, ERC1, ERG28,
ERGIC1, ERH, ERLIN1, ERLIN2, ERO1A, ERP29, ERP44, ESAM, ESD, ESYT1, ETFA, ETFB, ETFDH, ETHE1, ETNPPL, EVA1A, EXOC3L4, EZR, F11R, F12, F2, F9, FABP1, FAF2, FAH,
FAHD1, FAHD2A, FAHD2B, FAM114A1, FAM120A, FARSA, FARSB, FASN, FASTKD4, FBLN1, FBP1, FBP2, FCGRT, FCSK, FDPS, FDX1, FDX2, FDXR, FECH, FERMT2, FGA, FGB, FGD4, FGG, FGGY,
FGL1, FH, FHIP2A, FHL1, FIP1L1, FIS1, FKBP2, FKBP3, FKBP4, FKBP5, FKBP8, FLAD1, FLII, FLNA, FLNB, FLOT1, FMO3, FMO4, FMO5, FN1, FN3K, FN3KRP, FSCN1, FTCD, FTL,
FUBP1, FUBP3, FUCA1, FUOM, FXN, FYCO1, G3BP1, GAA, GALE, GALK1, GALM, GALNS, GALT, GAMT, GANAB, GAPDH, GART, GAS2, GATD3, GATM, GBE1, GBF1, GC, GCAT, GCDH,
GCHFR, GCK, GCKR, GCLC, GCLM, GCN1, GCSH, GDA, GDI2, GFM1, GFPT1, GFUS, GGA1, GGCT, GGCX, GGH, GGT5, GIMAP4, GLDC, GLO1, GLOD4, GLRX, GLRX3, GLRX5, GLS2,
GLUD1, GLUD2, GLUL, GLYAT, GLYCTK, GMDS, GMPPA, GMPPB, GMPR2, GMPS, GNA11, GNAI1, GNAI3, GNAO1, GNB1, GNB2, GNE, GNG12, GNMT, GNPDA1, GNPNAT1, GOLGA5, GON7, GOT1, GOT2,
GPAM, GPD1, GPHN, GPI, GPS1, GPT, GPT2, GPX1, GPX2, GPX4, GRHPR, GRIPAP1, GSN, GSR, GSS, GSTA1, GSTA2, GSTA3, GSTA5, GSTK1, GSTM2, GSTO1, GSTZ1, GTF2I, GUSB,
GYS2, H6PD, HAAO, HACD3, HACL1, HACL2, HADH, HADHA, HADHB, HAGH, HAL, HAO1, HAO2, HARS1, HBA1, HBA2, HBB, HBD, HCLS1, HDAC6, HDGF, HDHD3, HDLBP, HEBP1, HEBP2,
HERC4, HEXB, HGD, HIBADH, HIBCH, HINT1, HINT2, HMGB3, HMGCL, HMGCS1, HMGCS2, HNMT, HNRNPA0, HNRNPA1, HNRNPA1L2, HNRNPA1L3, HNRNPA2B1, HNRNPA3, HNRNPAB, HNRNPC, HNRNPCL1, HNRNPCL2, HNRNPCL4, HNRNPD, HNRNPF,
HNRNPH1, HNRNPH2, HNRNPH3, HNRNPK, HNRNPM, HNRNPR, HNRNPU, HNRNPUL1, HNRNPUL2, HOGA1, HP, HP1BP3, HPD, HPGD, HPR, HPRT1, HPX, HRG, HSD11B1, HSD17B10, HSD17B11, HSD17B12, HSD17B13, HSD17B2, HSD17B4,
HSD17B6, HSD17B8, HSDL2, HSP90AA1, HSP90AA4P, HSP90AB1, HSP90AB3P, HSP90B1, HSP90B2P, HSPA14, HSPA4, HSPA5, HSPA8, HSPA9, HSPB1, HSPD1, HSPG2, HUWE1, HYI, HYOU1, IAH1, IARS2, IDH1, IDH2, IDH3B,
IER3IP1, IFIT3, IFT27, IGBP1, IGBP1C, IGFALS, ILK, IMMT, IMPDH2, INF2, INHBE, INPP1, IPO5, IPO7, IPO9, IQGAP1, IQGAP2, IQSEC1, ISOC1, ISOC2, ITGA1, ITGB1, ITIH1, ITIH2, ITIH4,
ITPA, ITPR2, ITPRID2, IVD, IYD, JAGN1, JUP, KARS1, KCTD21, KGD4, KHDRBS1, KHK, KHSRP, KIAA1217, KLC4, KMO, KNG1, KPNA1, KPNB1, KRAS, KRT1, KRT10, KRT18, KRT8, KRT9,
KTN1, KYNU, L2HGDH, LACTB, LACTB2, LAD1, LAMTOR5, LANCL2, LAP3, LARP4, LASP1, LBR, LCP1, LDHA, LDHD, LETM1, LGALS1, LGALS3BP, LGALS4, LGMN, LHPP, LIMA1, LIMD1, LIPA, LMAN1,
LMAN2, LMNA, LMNB1, LMNB2, LMO7, LONP1, LONP2, LPGAT1, LPIN2, LPP, LRG1, LRP1, LRPAP1, LRPPRC, LRRC47, LRRC59, LRRFIP2, LRSAM1, LSR, LSS, LTA4H, LUM, LYPLA1, LYPLAL1, LYRM7,
LZIC, LZTFL1, MACF1, MAGI1, MAN2C1, MANF, MAOA, MAOB, MAP2K3, MAP4, MARCKS, MARCKSL1, MARS2, MAT1A, MAT2B, MATR3, MAVS, MBL2, MCCC1, MCCC2, MCEE, MCFD2, MCTS1, MDH1, MDH2,
MECP2, MEMO1, MESD, METAP2, MFAP4, MGLL, MGMT, MGST1, MIA3, MINDY1, MIPEP, MIX23, MLEC, MLYCD, MMAA, MMAB, MMUT, MOCS3, MOGS, MON2, MPC2, MPDZ, MPI, MPRIP, MPST,
MRC1, MRI1, MRPL17, MRPL37, MRPL40, MRPL41, MRPL49, MRPL54, MRPS27, MRPS31, MRPS35, MSMO1, MSN, MSRA, MSRB2, MT-CO2, MT-CO3, MTAP, MTCH2, MTDH, MTFP1, MTHFD1, MTMR12, MTREX, MTSS1,
MTTP, MTX1, MTX2, MVK, MVP, MYCBP, MYH10, MYH11, MYH14, MYH9, MYL6, MYL9, MYLK, MYO18A, MYO1B, MYO1C, NADK2, NAGK, NAMPT, NANS, NAP1L1, NAP1L4, NAPA, NAPRT, NARS1,
NASP, NAT10, NAXD, NAXE, NCALD, NCLN, NDRG1, NDRG2, NDUFA10, NDUFA2, NDUFA5, NDUFA6, NDUFA7, NDUFA8, NDUFA9, NDUFAF2, NDUFB1, NDUFB10, NDUFB9, NDUFC1, NDUFS1, NDUFS3, NDUFS5, NDUFS6, NDUFS8,
NDUFV1, NEDD4, NELFB, NENF, NFKB1, NHERF1, NHERF2, NHLRC2, NID1, NIF3L1, NIPSNAP1, NIT1, NIT2, NLN, NMRAL1, NMT1, NNMT, NNT, NOLC1, NONO, NOP2, NOP56, NOP58, NPL, NPLOC4,
NPM1, NSF, NSFL1C, NT5E, NUCB1, NUCB2, NUDC, NUDCD2, NUDT5, NUDT6, NUDT9, NUFIP2, NUMA1, NUMB, NUP153, NUP214, NUTF2, OAT, OCIAD1, OCIAD2, OGDH, OGDHL, OGN, OPLAH, ORM1,
ORM2, OS9, OSBP, OSTC, OTC, OTUB1, OXLD1, OXSM, OXSR1, P4HA1, P4HB, PA2G4, PABPC1, PABPC3, PACSIN2, PACSIN3, PAFAH1B2, PAH, PAICS, PAIP1, PALM2AKAP2, PALM3, PALMD, PANK4, PAPSS2,
PARK7, PARP1, PARS2, PAWR, PBDC1, PBLD, PC, PCBD1, PCBP1, PCCA, PCCB, PCDH1, PCK1, PCK2, PCMT1, PCTP, PCYOX1, PCYT2, PDCD6IP, PDHA1, PDHB, PDHX, PDIA3, PDIA4, PDIA5,
PDIA6, PDLIM1, PDLIM2, PDLIM5, PDXDC1, PDXDC2P, PDXK, PDXP, PDZK1, PDZK1P1, PEBP1, PECR, PELO, PEPD, PEX14, PEX19, PFAS, PFDN5, PFKFB1, PFKL, PGAM1, PGAM4, PGAM5, PGD, PGK1,
PGLYRP2, PGM1, PGM2, PGM3, PGRMC1, PGRMC2, PHB1, PHB2, PHGDH, PHKB, PHKG2, PHLDB2, PHPT1, PHYH, PHYHD1, PHYKPL, PICALM, PIK3AP1, PIP4K2C, PIPOX, PIR, PITRM1, PKLR, PKN2, PKP2,
PKP4, PLEC, PLEK, PLG, PLIN3, PLIN4, PLPBP, PLS1, PLS3, PLXNB2, PMPCA, PMPCB, PMVK, PNP, PNPO, PNPT1, POFUT1, POLDIP2, POLR2D, PON1, PON2, PON3, POR, PPA2, PPFIBP2,
PPIA, PPIB, PPIF, PPL, PPM1A, PPM1F, PPOX, PPP1CB, PPP1R7, PPP2CB, PPP2R1A, PPP5C, PPP6C, PPP6R2, PRCP, PRDX1, PRDX2, PRDX3, PRDX4, PRDX5, PRDX6, PRELP, PREP, PRKAA1, PRKAB2,
PRKACB, PRKAG1, PRKAR1A, PRKAR2A, PRKCSH, PRKDC, PRODH2, PRPF31, PRPS1, PRPSAP1, PRPSAP2, PRSS1, PRSS2, PRSS3, PRSS3P2, PRUNE1, PRXL2A, PSAT1, PSIP1, PSMA1, PSMA2, PSMA3, PSMA4, PSMA5, PSMA6,
PSMB1, PSMB10, PSMB2, PSMB5, PSMB7, PSMC1, PSMC2, PSMC4, PSMC5, PSMC6, PSMD1, PSMD10, PSMD11, PSMD12, PSMD13, PSMD14, PSMD2, PSMD3, PSMD4, PSMD5, PSMD6, PSMD7, PSMD9, PSME1, PSME2,
PSMF1, PTBP1, PTGES3, PTGR1, PTGR2, PTGR3, PTMA, PTMS, PTPA, PTPN11, PTPN6, PTRHD1, PURA, PXN, PYGB, PYGL, PYM1, QDPR, QPRT, RAB14, RAB2A, RAB3GAP2, RAB5C, RABL3, RACK1,
RAD23A, RAD23B, RAN, RAP1B, RAP1BL, RAP1GDS1, RAPH1, RARS1, RBBP4, RBBP7, RBBP9, RBM14, RBM14-RBM4, RBM3, RBM39, RBM47, RBP1, RBP4, RCN1, RCN2, RDH10, RDH11, RDH16, RDX, REEP4,
REEP6, RETSAT, RGN, RIDA, RING1, RMDN2, RMDN3, RNH1, RNPEP, RNPS1, ROMO1, RPA3, RPE, RPEL1, RPL10A, RPL11, RPL12, RPL18A, RPL19, RPL22, RPL24, RPL27A, RPL3, RPL30, RPL31,
RPL32, RPL37A, RPL37AP8, RPL4, RPL6, RPL7, RPL7A, RPL8, RPL9, RPLP0, RPLP0P6, RPLP1, RPLP2, RPN1, RPN2, RPRD1B, RPS11, RPS12, RPS13, RPS17, RPS18, RPS19, RPS2, RPS29, RPS3,
RPS3A, RPS4X, RPS5, RPS6, RPS6KA1, RPS7, RPS8, RPSA, RPSA2, RRBP1, RSU1, RTCA, RTCB, RTRAF, RUVBL2, RWDD4, SAA1, SAA2, SACK1H, SACM1L, SAFB2, SAMHD1, SAP18, SAR1A, SARDH,
SARNP, SARS2, SART1, SBDS, SCARB1, SCARB2, SCCPDH, SCFD1, SCLY, SCP2, SCRIB, SCRN2, SCYL1, SDC1, SDF4, SDHA, SDHB, SDS, SDSL, SEC13, SEC14L2, SEC14L4, SEC16A, SEC22B, SEC23A,
SEC23IP, SEC24B, SEC24C, SEC31A, SEC61A1, SEC62, SEC63, SELENBP1, SELENOO, SEPHS1, SEPHS2, SEPSECS, SERBP1, SERPINA1, SERPINA11, SERPINA3, SERPINA7, SERPINC1, SERPINF2, SERPING1, SETD7, SF3A1, SF3A3, SF3B1, SF3B2,
SF3B3, SF3B5, SFXN1, SH2D4A, SH3BGRL2, SHMT1, SHMT2, SHTN1, SIRT3, SIRT5, SKIC2, SKIC8, SKP1, SLC16A1, SLC22A1, SLC22A7, SLC25A1, SLC25A10, SLC25A13, SLC25A15, SLC25A18, SLC25A20, SLC25A3, SLC25A4, SLC25A5,
SLC27A2, SLC27A5, SLC2A2, SLC30A1, SLC30A10, SLC31A1, SLC38A4, SLC39A11, SLC39A14, SLC6A12, SLCO1B1, SLCO1B3, SLCO1B7, SLCO2B1, SLIRP, SLK, SLTM, SMARCC2, SMC3, SMIM1, SNAP29, SNCG, SND1, SNRPC, SNRPD1,
SNRPE, SNRPF, SNTB1, SNX1, SNX2, SNX4, SNX6, SNX9, SOD1, SOD2, SON, SORBS1, SORBS2, SORBS3, SORD, SOWAHC, SPAG9, SPATS2L, SPR, SPRYD4, SPTAN1, SPTBN1, SPTBN2, SQOR, SRA1,
SRI, SRP19, SRP72, SRPRA, SRPRB, SRRM2, SRSF1, SRSF9, SSB, SSBP1, SSR4, ST3GAL6, ST6GAL1, STAB1, STAM2, STARD10, STAT1, STAT3, STAU1, STBD1, STEAP3, STIM1, STIP1, STOM, STRAP,
STT3A, STT3B, STX7, STXBP3, SUB1, SUCLA2, SUCLG1, SUCLG2, SUGCT, SUGT1, SULT1A1, SULT1A2, SULT1A3, SULT1A4, SULT1B1, SULT1E1, SULT2A1, SUMF2, SUOX, SURF1, SYAP1, SYNCRIP, SYNE1, SYNPO, SYTL4,
TACO1, TAGLN2, TALDO1, TARS1, TAT, TBC1D15, TBC1D5, TBCA, TBCB, TBL2, TCEA3, TCOF1, TCP1, TDO2, TECR, TEX264, TF, TFAM, TFG, TFR2, TGFBI, TGM2, TGOLN2, THNSL1, THRAP3,
THYN1, TIA1, TIMM10, TIMM13, TIMM50, TIMM8A, TIMM9, TJP1, TJP2, TKFC, TKT, TLN1, TM9SF3, TMCO1, TMED2, TMED5, TMED9, TMEM205, TMEM63A, TMOD3, TMPO, TMX1, TNPO1, TNS1, TNS2,
TNS3, TNXA, TNXB, TOLLIP, TOM1, TOM1L1, TOMM70, TOR1AIP1, TOR1AIP2, TPD52, TPI1, TPM3, TPM4, TPMT, TPP1, TPP2, TPR, TPT1, TPT1P8, TRA2B, TRAP1, TRIM25, TRIM28, TSC22D1, TSN,
TST, TSTD1, TTC36, TTC38, TTLL12, TTPA, TTR, TUBA1C, TUBA4A, TUBB, TUFM, TWF1, TWF2, TXLNA, TXN2, TXNDC5, TXNRD1, TYMP, U2AF1, U2AF2, UAP1, UBA1, UBA6, UBAP2L, UBE2K,
UBE2L3, UBE2L5, UBE2N, UBE2NL, UBE4A, UBQLN1, UBR4, UCHL3, UCHL5, UFD1, UFL1, UFSP2, UGDH, UGGT1, UGP2, UGT1A1, UGT1A10, UGT1A3, UGT1A4, UGT1A5, UGT1A6, UGT1A7, UGT1A8, UGT1A9, UGT2B10,
UGT2B11, UGT2B15, UGT2B17, UGT2B28, UGT2B4, UGT2B7, UPB1, UPF1, UQCR11, UQCRB, UQCRC1, UQCRC2, UQCRH, UQCRHL, UROC1, UROD, USO1, USP14, USP15, USP47, USP7, UTRN, VAC14, VAPB, VARS1,
VASP, VAT1, VAV2, VBP1, VCL, VCP, VDAC1, VDAC2, VIL1, VIM, VKORC1, VPS25, VPS29, VPS35, VSNL1, VTI1B, VTN, VWA8, WARS1, WDR1, WDR77, XDH, XPO1, XRCC5, XYLB,
YARS1, YBX1, YIF1A, YIPF5, YWHAB, YWHAE, YWHAG, YWHAH, YWHAQ, YWHAZ, ZBTB20, ZC3HAV1, ZFYVE19, ZHX3, ZNF326, ZYX
